Relations of Homo sapiens GOLGA6L2 in curated interaction databases, through Pathway Commons

GOLGA6L2 interacts with AKAP11 (BioGRID) [PMID 33961781]; APAF1 (BioGRID) [PMID 33961781]; BRCA2 (BioGRID) [PMID 33961781]; CAMK2B (BioGRID) [PMID 33961781]; CAMK2G (BioGRID) [PMID 33961781]; CBY2 (IntAct/BioGRID) [PMID 25416956]; CDR2 (IntAct/BioGRID) [PMID 27173435]; CEP295 (BioGRID) [PMID 33961781]; EMSY (BioGRID) [PMID 33961781]; FLAD1 (BioGRID) [PMID 33961781]; FOXP4 (BioGRID) [PMID 33961781]; GOLGA6L6 (BioGRID) [PMID 33961781]; GORASP2 (IntAct/BioGRID) [PMID 32296183]; H2BC21 (IntAct/BioGRID) [PMID 30021884]; HSPA4 (IntAct/BioGRID) [PMID 30021884]; IGFALS (BioGRID) [PMID 33961781]; KNL1 (BioGRID) [PMID 33961781]; KRT31 (IntAct/BioGRID) [PMID 32296183]; KRT33B (IntAct/BioGRID) [PMID 32296183]; KRT40 (IntAct/BioGRID) [PMID 25416956]; MAGEB4 (IntAct/BioGRID) [PMID 32296183]; MAPRE2 (BioGRID) [PMID 33961781]; MTFR1L (BioGRID) [PMID 33961781]; N4BP2L2 (BioGRID) [PMID 33961781]; NEK6 (IntAct/BioGRID) [PMID 32296183].
GOLGA6L2 interacts with NR3C1 (BioGRID) [PMID 31182584]; NUMA1 (IntAct/BioGRID) [PMID 30021884]; PAWR (BioGRID) [PMID 33961781]; PRKAR1B (BioGRID) [PMID 33961781]; PRKAR2B (BioGRID) [PMID 33961781]; RAD51 (BioGRID) [PMID 33961781]; SDHA (IntAct/BioGRID) [PMID 30021884]; SIX4 (BioGRID) [PMID 33961781]; SLC26A4-AS1 (BioGRID) [PMID 32939012]; WDR62 (BioGRID) [PMID 33961781].